Organism: Homo sapiens
Source: Harmonizome dataset CTD Gene-Chemical Interactions
Set type: chemical
Association: gene-chemical associations by manual literature curation
Measurement: association by literature curation

Genes (8):
- PARP1 (poly(ADP-ribose) polymerase 1)
- PRKDC (protein kinase, DNA-activated, catalytic subunit)
- CCNB1 (cyclin B1)
- XRCC5 (X-ray repair cross complementing 5)
- ATM (ATM serine/threonine kinase)
- CASP3 (caspase 3)
- BAX (BCL2 associated X, apoptosis regulator)
- CHEK2 (checkpoint kinase 2)

Gene set: 4-amino-1,8-naphthalimide
A benzoisoquinoline that has formula C12H8N2O2. (Chemical Entities of Biological Interest Ontology, CHEBI_40071)
Link: http://ctdbase.org/detail.go?type=chem&acc=C086538
